Dystonia 3 torsion X-linked
Homo sapiens, Enrichr library Rare Diseases AutoRIF ARCHS4 Predictions

Set type: genes associated with a disease
Resource: https://amp.pharm.mssm.edu/geneshot/

Genes (200):
AARS1, ABCB4, ADH1A, AICDA, ALDH5A1, ANAPC1, ARHGAP11A, ARHGAP11B, ARHGAP19, ASPM, ATAD2, ATAD5, AURKA, BAZ1B, BCL2L10, BRCA1, BRCA2, BRI3BP, BUB1, BUB1B, C8A, C8B, CAD, CCNA2, CCNB1,
CCNB2, CCNF, CDC45, CDCA2, CDCA3, CDCA5, CDCA7, CDCA8, CDK1, CDK2, CDK5RAP2, CENPF, CEP85, CIP2A, CKAP2L, CKAP5, CNOT1, CTCFL, DDI2, DEPDC1B, DHFR, DNMT1, DONSON, DTL, E2F1,
E2F2, E2F8, ECT2, ERI2, ESCO2, ESPL1, EXO1, FAM111B, FANCD2, FANCI, FBXO5, FEN1, FOXM1, GART, GCN1, GEMIN5, GLYATL1, GMPS, GTSE1, HASPIN, HCFC1, HEATR1, HERC1, HJURP, HMGB2,
HMMR, HNRNPU, HP1BP3, HUWE1, INCENP, IPO8, IQGAP3, KIF11, KIF14, KIF15, KIF20A, KIF20B, KIF23, KIF2C, KIF4A, KIFC1, KLF15, KNTC1, KPNA7, LMNB1, LRPPRC, MCM2, MCM3, MCM3AP, MCM4,
MCM7, MCM8, MDC1, MELK, MGA, MKI67, MMS22L, MTFR2, MTHFD1, MYBL2, MYCBP2, NCAPD2, NCAPD3, NCAPG, NCAPG2, NCAPH, NEMP1, NONO, NSD2, NUF2, NUP153, NUP205, NUP210, NUP58, NUSAP1,
OOEP, PAICS, PAIP1, PAXIP1, PCBP2, PCNT, PHF19, PKLR, PLK4, POLA1, POLE, POLQ, PRC1, PRKDC, PRPF8, RACGAP1, RAD21, RAD51AP1, RAD54L, RBM15, RCCD1, RFC3, RFWD3, RIF1, RP3-454G6.2,
RRM1, RRM2, RUMY3, SF3B3, SHCBP1, SIN3A, SKP2, SLC38A8, SMC1A, SMC2, SMC4, SMG1, SNRNP200, SOHLH2, SPAG5, SPDL1, SRPK1, SSRP1, STAG3, STIL, SUPT16H, SUZ12, SV2B, TCERG1, TECTA,
TENT4A, TET3, TFDP1, TFR2, TFRC, TICRR, TMPO, TOP2A, TOPBP1, TPR, TPX2, TRRAP, TTF2, TYMS, UBR4, UBR5, UHRF1, UNC13C, USP7, WDR76, WNK1, XPO1, XPO7, YEATS2, ZNF367
